# Pathologic Neovascularization

Organism: Homo sapiens
Source: Harmonizome dataset DisGeNET Gene-Phenotype Associations
Set type: phenotype
Association: gene-phenotype associations curated from genetic association studies
Measurement: genetic association by data aggregation from genome-wide association and other genetic association studies

Genes (16):
- TNFSF10 (TNF superfamily member 10)
- JAM3 (junctional adhesion molecule 3)
- ADAM15 (ADAM metallopeptidase domain 15)
- CCN2 (cellular communication network factor 2)
- KDR (kinase insert domain receptor)
- VEGFA (vascular endothelial growth factor A)
- NRP1 (neuropilin 1)
- BMI1 (BMI1 proto-oncogene, polycomb ring finger)
- ZEB1 (zinc finger E-box binding homeobox 1)
- ANGPT1 (angiopoietin 1)
- NDP (norrin cystine knot growth factor NDP)
- ITGB4 (integrin subunit beta 4)
- REM2 (RRAD and GEM like GTPase 2)
- CLU (clusterin)
- ANGPT2 (angiopoietin 2)
- TEK (TEK receptor tyrosine kinase)

Link: https://www.disgenet.org/browser/0/1/0/C0027686
